# ADAMTS13

Organism: Homo sapiens
Source: miEAA, NPInter mature

microRNAs (7):
- hsa-miR-1233-3p
- hsa-miR-1289
- hsa-miR-3120-3p
- hsa-miR-3192-5p
- hsa-miR-330-3p
- hsa-miR-4279
- hsa-miR-665
